Organism: Homo sapiens
Source: ChEA3 tissue library, pancreas
Content: genes co-expressed with the factor in samples of this tissue

Co-expressed genes (300):
ZNF525, BRWD1, ZNF484, BIRC6, ZNF141, MGA, CHD9, ZFP30, ZBTB37, ZNF808, ATAD2B, SLF2, ZNF701, SMG1P3, ZNF234, ZMYM2, ZNF587B, ZNF841, ZNF644, AP000769.1, RGPD8, ZNF586, SENP5, USP33, CEP350,
CDK13, ZNF551, PARGP1, ZNF225, ZNF418, ZNF264, PTPN4, ZNF518A, ZNF460, ZNF813, ZNF766, ZFP14, PIK3C2A, ZNF91, S100PBP, USP37, KDM5A, PCF11, ZNF573, EDRF1, ZNF33A, ZNF227, BCLAF3, RO60, PIBF1,
TULP4, ZNF154, ZNF587, ZNF708, ZNF430, ZNF451, R3HCC1L, TUT4, MTR, ZNF347, THUMPD1, HECTD1, ZNF124, ZNF625, ZNF605, ZNF761, ZNF782, CCNT2, UBN2, CH17-472G23.4, ZNF283, RBM39, SMG1P5, ZNF544, SANBR,
FLVCR1, EVI5, MPHOSPH9, ZNF557, ZNF678, ZNF805, ZNF432, ZNF674, FNIP1, ELF2, KIAA0586, TNRC6A, UBR2, CTD-2245F17.3, ZNF419, RC3H1, SPATA31G1, DST, SENP7, ANKAR, BMS1P1, ARHGAP5, ZNF543, POMK, ATM,
BCO2, VPS8, ZNF440, ZNF621, ZNF736, SMG1P1, ZNF431, INPP5B, ZNF529, ZNF548, ZNF626, FGD4, PHACTR2, ZNF461, MDM4, ZNF765, RP11-557J10.3, METTL25, CEP97, GXYLT1P3, GPATCH2L, LRIG2, ZNF224, SLC9C1, INO80D,
ZNF491, CEP95, ZNF814, UTY, LRRC36, ZNF568, FNBP1P1, N4BP2L2, ZNF850, VPS13B, TPP2, ZNF638, EFL1P1, ZNF776, BDP1, PHF20L1, PRDM5, PCNX4, CCDC7, ZNF570, CCT6A3P, TAS2R30, PDXDC2P, SLC60A2, GS1-124K5.2,
MACROD2, HTN3, LINS1, SAMD15, PHIP, DOP1A, PPP1R12A, SYNE1, ERCC6L2, ZNF441, ZNF714, ZNF671, RIMBP3C, ZNF767P, CHD6, METTL15, ZNF250, SETX, WDR73, RUFY2, MYO9A, CHD7, DMXL1, FBXW7, ZNF483,
HERC1, BTAF1, ZNF490, IMPG2, CEP295, LIN7C, CDKL4, RALGAPA1, ZNF101, XIAP, NSD1, H4C5, TRPM7, TTN, CENPC, H2BC6, ZNF121, NBAS, REV1, TUBGCP5, SHPRH, UBE3A, EML5, RP4-701O16.5, ZNF28,
ATP1B1P1, ZNF528, DNAH14, ZNF527, ZNF160, OTULIN, AGO3, DUSP19, METTL2B, ARGFXP2, RP11-430C7.2, CHD1, ZNF880, ZNF480, KLHL11, CCSER1, ZNF235, ZNF329, TTC21B, ZNF669, SDHAP1, BRI3BPP1, CTB-134H23.3, RGPD6, SLC10A1,
RSU1P2, KIF27, CEP192, ZNF383, ZNF280D, RP11-255H23.2, PATJ, CDY4P, RAPGEF6, RP11-176H8.1, BAZ2B, ZFYVE26, ZFY, CTAGE14P, CCDC66, MTMR9, USPL1, SREK1, ZNF606, RBM12B, LCORL, DEPDC5, EGFEM1P, CLK1, ZNF208,
RP11-177N22.2, CDK5RAP2, ZNF397, RP4-814D15.1, RRN3P1, AVL9, APOC1P1, MIB1, ATG14, ZNF789, SGTB, ENPP6, PHC3, H4C16, ZNF292, IRGQ, C6orf163, NUP210L, BRWD3, DYRK1A, ROCK2, RBM26, CDC42EP3P1, TAF8, SCAPER,
ODCP, MED17, TMEM232, ZRANB3, RP11-687F6.4, RLF, HERC2P3, ZNF407, CHRM5, TOGARAM1, ZNF829, ZSCAN29, PHF3, CC2D2A, CLK4, TAS2R13, PLCB1, PARG, ZNF799, ZZZ3, ATF7IP2, PCDHGA8, SLC2A3P4, WDR17, GCNA

Transcription factor: ZNF417 (zinc finger protein 417)
